Autosomal recessive inheritance (part 6 of 9)
Homo sapiens, Human Phenotype Ontology gene annotations

A mode of inheritance that is observed for traits related to a gene encoded on one of the autosomes (i.e., the human chromosomes 1-22) in which a trait manifests in individuals with two pathogenic alleles, either homozygotes (two copies of the same mutant allele) or compound heterozygotes (whereby each copy of a gene has a distinct mutant allele).

Identifier: HP:0000007
Synonyms: Autosomal recessive; biallelic_autosomal
Parent terms: is a Mendelian inheritance

Genes with this phenotype in their diseases, continued:
- REPS1: neurodegeneration with brain iron accumulation 7 (OMIM:617916)
- B2M (beta-2-microglobulin): hypoproteinemia, hypercatabolic (OMIM:241600)
- NAXD: NAD(P)HX dehydratase deficiency (OMIM:618321)
- LMBR1: acheiropody (OMIM:200500)
- TRMT10A: microcephaly, short stature, and impaired glucose metabolism 1 (OMIM:616033)
- OTOG: autosomal recessive nonsyndromic hearing loss 18B (OMIM:614945)
- PTPRF: breasts and/or nipples, aplasia or hypoplasia of, 2 (OMIM:616001)
- RDH12: Leber congenital amaurosis 13 (OMIM:612712)
- ALX4: frontonasal dysplasia with alopecia and genital anomaly (OMIM:613451)
- SAMD7: macular dystrophy with or without cone dysfunction (OMIM:620762)
- MTPAP: spastic ataxia 4 (OMIM:613672)
- STX3: diarrhea 12, with microvillus atrophy (OMIM:619445); retinal dystrophy and microvillus inclusion disease (OMIM:619446)
- CCDC8: 3M syndrome 3 (OMIM:614205)
- RFC4: Morimoto-Ryu-Malicdan neuromuscular syndrome (OMIM:621010)
- ANO1: moyamoya disease 7 (OMIM:620687); intestinal dysmotility syndrome (OMIM:620045)
- FILIP1: neuromuscular disorder, congenital, with dysmorphic facies (OMIM:620775)
- CHP1: spastic ataxia 9, autosomal recessive (OMIM:618438)
- CCDC47: trichohepatoneurodevelopmental syndrome (OMIM:618268)
- OXR1: isolated cerebellar hypoplasia/agenesis (OMIM:213000)
- MRM2 (mitochondrial rRNA methyltransferase 2): mitochondrial DNA depletion syndrome 17 (OMIM:618567)
- S1PR2: autosomal recessive nonsyndromic hearing loss 68 (OMIM:610419)
- GON4L: Li-Takada-Miyake syndrome (OMIM:621212)
- EDC3: intellectual developmental disorder, autosomal recessive 50 (OMIM:616460)
- KLC2 (kinesin light chain 2): spastic paraplegia, optic atropy, and neuropathy (OMIM:609541)
- SDHAF1: mitochondrial complex 2 deficiency, nuclear type 2 (OMIM:619166)
- PHLDB1 (pleckstrin homology like domain family B member 1): osteogenesis imperfecta, type 23 (OMIM:620639)
- PLCZ1: spermatogenic failure 17 (OMIM:617214)
- SLURP1: mal de Meleda (OMIM:248300)
- ACR: spermatogenic failure 87 (OMIM:620500)
- NANS: spondyloepimetaphyseal dysplasia, Genevieve type (OMIM:610442)
- PLCB1 (phospholipase C beta 1): developmental and epileptic encephalopathy, 12 (OMIM:613722)
- CEP290: Leber congenital amaurosis 10 (OMIM:611755); Bardet-Biedl syndrome 14 (OMIM:615991); Joubert syndrome 5 (OMIM:610188); 2 more
- AP3D1: Hermansky-Pudlak syndrome 10 (OMIM:617050)
- COA8: mitochondrial complex IV deficiency, nuclear type 17 (OMIM:619061)
- RHOH: epidermodysplasia verruciformis, susceptibility to, 4 (OMIM:618307)
- SRA1: hypogonadotropic hypogonadism 7 with or without anosmia (OMIM:146110)
- DSE: Ehlers-Danlos syndrome, musculocontractural type 2 (OMIM:615539)
- NDUFV1: mitochondrial complex I deficiency, nuclear type 4 (OMIM:618225)
- GALE: thrombocytopenia 13, syndromic (OMIM:620776); galactose epimerase deficiency (OMIM:230350)
- GNPTG: GNPTG-mucolipidosis (OMIM:252605)
- SPR: dopa-responsive dystonia due to sepiapterin reductase deficiency (OMIM:612716)
- SPEG (striated muscle enriched protein kinase): myopathy, centronuclear, 5 (OMIM:615959)
- GSS: congenital nonspherocytic hemolytic anemia 6 (OMIM:231900); glutathione synthetase deficiency with 5-oxoprolinuria (OMIM:266130)
- CA2: autosomal recessive osteopetrosis 3 (OMIM:259730)
- AGRP: inherited obesity (OMIM:601665)
- RUBCN: autosomal recessive spinocerebellar ataxia 15 (OMIM:615705)
- SUMF1: mucosulfatidosis (OMIM:272200)
- PREPL: myasthenic syndrome, congenital, 22 (OMIM:616224)
- PDHB: pyruvate dehydrogenase E1-beta deficiency (OMIM:614111)
- ZNHIT3: PEHO syndrome (OMIM:260565)
- SOST: SOST-related sclerosing bone dysplasia (OMIM:239100); sclerosteosis 1 (OMIM:269500)
- RAB18 (RAB18, member RAS oncogene family): Warburg micro syndrome 3 (OMIM:614222)
- HPS3: Hermansky-Pudlak syndrome 3 (OMIM:614072)
- CYP17A1: congenital adrenal hyperplasia due to 17-alpha-hydroxylase deficiency (OMIM:202110)
- COX16 (cytochrome c oxidase assembly factor COX16): mitochondrial complex IV deficiency, nuclear type 22 (OMIM:619355)
- SLC30A9: psychomotor regression-oculomotor apraxia-movement disorder-nephropathy syndrome (OMIM:617595)
- CHST3: Larsen-like syndrome, B3GAT3 type (OMIM:245600); spondyloepiphyseal dysplasia with congenital joint dislocations (OMIM:143095)
- TNFRSF13C: immunodeficiency, common variable, 4 (OMIM:613494); immunodeficiency, common variable, 2 (OMIM:240500)
- TMEM126B: mitochondrial complex I deficiency, nuclear type 29 (OMIM:618250)
- POMGNT2: muscular dystrophy-dystroglycanopathy type C8 (OMIM:618135); muscular dystrophy-dystroglycanopathy (congenital with brain and eye anomalies), type a, 8 (OMIM:614830)
- UGGT1 (UDP-glucose glycoprotein glucosyltransferase 1): Congenital disorder of glycosylation, type IICC (OMIM:621381)
- RPL3L: cardiomyopathy, dilated, 2D (OMIM:619371)
- LIPT2: encephalopathy, neonatal severe, with lactic acidosis and brain abnormalities (OMIM:617668)
- RNF31: immunodeficiency 115 with autoinflammation (OMIM:620632)
- PAPSS2: spondyloepimetaphyseal dysplasia, PAPSS2 type (OMIM:612847)
- RTTN: microcephalic primordial dwarfism due to RTTN deficiency (OMIM:614833)
- GCNT2: cataract 13 with adult I phenotype (OMIM:116700)
- RAPSN: fetal akinesia deformation sequence 2 (OMIM:618388); congenital myasthenic syndrome 11 (OMIM:616326)
- GNPNAT1: rhizomelic dysplasia, Ain-Naz type (OMIM:619598)
- RRP7A: microcephaly 28, primary, autosomal recessive (OMIM:619453)
- PLA2G5: familial benign flecked retina (OMIM:228980)
- MDH1: developmental and epileptic encephalopathy, 88 (OMIM:618959)
- RNASEH2A: Aicardi-Goutieres syndrome 4 (OMIM:610333)
- TBCK: hypotonia, infantile, with psychomotor retardation and characteristic facies 3 (OMIM:616900)
- SLC26A4: autosomal recessive nonsyndromic hearing loss 4 (OMIM:600791); Pendred syndrome (OMIM:274600)
- MOCOS: xanthinuria type II (OMIM:603592)
- GHRHR: isolated growth hormone deficiency, type 4 (OMIM:618157)
- DMP1: hypophosphatemic rickets, autosomal recessive, 1 (OMIM:241520)
- ISCU: hereditary myopathy with lactic acidosis due to ISCU deficiency (OMIM:255125)
- BMP1: osteogenesis imperfecta type 13 (OMIM:614856)
- AGR2: respiratory infections, recurrent, and failure to thrive with or without diarrhea (OMIM:620233)
- CLN8: neuronal ceroid lipofuscinosis 8 (OMIM:600143); neuronal ceroid lipofuscinosis 8 northern epilepsy variant (OMIM:610003)
- RELB: immunodeficiency 53 (OMIM:617585)
- TRIM63: hypertrophic cardiomyopathy 31 (OMIM:621270)
- MPDU1: MPDU1-congenital disorder of glycosylation (OMIM:609180)
- DNAH5: primary ciliary dyskinesia 3 (OMIM:608644)
- ATCAY: Cayman type cerebellar ataxia (OMIM:601238)
- HPS6: Hermansky-Pudlak syndrome 6 (OMIM:614075)
- PGAP2: hyperphosphatasia with impaired intellectual development syndrome 3 (OMIM:614207)
- LEF1: Ectodermal dysplasia 17 with or without limb malformations (OMIM:621224)
- RDX: autosomal recessive nonsyndromic hearing loss 24 (OMIM:611022)
- JPH1 (junctophilin 1): congenital myopathy 25 (OMIM:620964); Charcot-Marie-Tooth disease axonal type 2K (OMIM:607831)
- LGI3: intellectual developmental disorder with muscle tone abnormalities and distal skeletal defects (OMIM:620007)
- HMGCR: muscular dystrophy, limb-girdle, autosomal recessive 28 (OMIM:620375)
- LIPE: LIPE-related familial partial lipodystrophy (OMIM:615980)
- KLHL7 (kelch like family member 7): PERCHING syndrome (OMIM:617055)
- PIBF1: Joubert syndrome 33 (OMIM:617767)
- SLC5A1: glucose-galactose malabsorption (OMIM:606824)
- ITGB4: junctional epidermolysis bullosa with pyloric atresia (OMIM:226730); epidermolysis bullosa, junctional 5A, intermediate (OMIM:619816)
- TH: TH-deficient dopa-responsive dystonia (OMIM:605407)
- IL2RB: immunodeficiency 63 with lymphoproliferation and autoimmunity (OMIM:618495)
- ICOSLG: immunodeficiency 119 (OMIM:620825)
- SUN5: spermatogenic failure 16 (OMIM:617187)
- PISD: Liberfarb syndrome (OMIM:618889)
- SOD1: amyotrophic lateral sclerosis type 1 (OMIM:105400); spastic tetraplegia and axial hypotonia, progressive (OMIM:618598)
- AIP: ACTH-secreting pituitary adenoma (OMIM:219090)
- ABCB11: progressive familial intrahepatic cholestasis type 3 (OMIM:602347); benign recurrent intrahepatic cholestasis type 2 (OMIM:605479); progressive familial intrahepatic cholestasis type 2 (OMIM:601847)
- COG2: congenital disorder of glycosylation, type IIq (OMIM:617395)
- STRA6: microphthalmia, syndromic 9 (OMIM:601186)
- RNU6ATAC: Mendez-Johnson immunoneurologic syndrome (OMIM:621585)
- PADI3: uncombable hair syndrome 1 (OMIM:191480)
- CDH23: autosomal recessive nonsyndromic hearing loss 12 (OMIM:601386); Usher syndrome type 1D (OMIM:601067)
- TUBGCP4: microcephaly and chorioretinopathy 3 (OMIM:616335)
- PTH1R: chondrodysplasia Blomstrand type (OMIM:215045); Eiken syndrome (OMIM:600002)
- P2RY12: platelet-type bleeding disorder 8 (OMIM:609821)
- PNPLA2: neutral lipid storage myopathy (OMIM:610717)
- PLCD1 (phospholipase C delta 1): nonsyndromic congenital nail disorder 3 (OMIM:151600)
- ARG1: arginase deficiency (OMIM:207800)
- CCDC88A: PEHO-like syndrome (OMIM:617507)
- PIGG (phosphatidylinositol glycan anchor biosynthesis class G (EMM blood group)): intellectual disability, autosomal recessive 53 (OMIM:616917)
- MTRR: methylcobalamin deficiency type cblE (OMIM:236270); Folate-Sensitive Neural Tube Defects (OMIM:601634)
- PGM3: immunodeficiency 23 (OMIM:615816)
- SAMD9L: Monosomy 7 Myelodysplasia and Leukemia Syndrome 1 (OMIM:252270)
- SPTBN4: neurodevelopmental disorder with hypotonia, neuropathy, and deafness (OMIM:617519)
- SGCA: autosomal recessive limb-girdle muscular dystrophy type 2D (OMIM:608099)
- PEX16 (peroxisomal biogenesis factor 16): peroxisome biogenesis disorder 8B (OMIM:614877); peroxisome biogenesis disorder 8A (Zellweger) (OMIM:614876)
- NCF1 (neutrophil cytosolic factor 1): granulomatous disease, chronic, autosomal recessive, cytochrome b-positive, type 1 (OMIM:233700)
- MCEE: methylmalonic acidemia due to methylmalonyl-CoA epimerase deficiency (OMIM:251120)
- IBA57: hereditary spastic paraplegia 74 (OMIM:616451); multiple mitochondrial dysfunctions syndrome 3 (OMIM:615330)
- SPRED2: Noonan syndrome 14 (OMIM:619745)
- HEATR3: Diamond-Blackfan anemia 21 (OMIM:620072)
- SLC26A2 (solute carrier family 26 member 2): achondrogenesis type IB (OMIM:600972); atelosteogenesis type II (OMIM:256050); diastrophic dysplasia (OMIM:222600); 1 more
- EXTL3: immunoskeletal dysplasia with neurodevelopmental abnormalities (OMIM:617425, 20/20)
- COL6A2: Ullrich congenital muscular dystrophy 1B (OMIM:620727); Myosclerosis, Autosomal Recessive (OMIM:255600)
- TYMP: mitochondrial DNA depletion syndrome 1 (OMIM:603041)
- TSEN54: pontocerebellar hypoplasia type 5 (OMIM:610204); pontocerebellar hypoplasia type 2A (OMIM:277470); pontocerebellar hypoplasia type 4 (OMIM:225753)
- FUCA1: fucosidosis (OMIM:230000)
- GNE: GNE myopathy (OMIM:605820); thrombocytopenia 12 with or without myopathy (OMIM:620757)
- SLC25A26: combined oxidative phosphorylation deficiency 28 (OMIM:616794)
- CRYAB: fatal infantile hypertonic myofibrillar myopathy (OMIM:613869); cataract 16 multiple types (OMIM:613763)
- TAF13: intellectual developmental disorder, autosomal recessive 60 (OMIM:617432)
- CD55: (OMIM:613793); protein-losing enteropathy (OMIM:226300)
- SNIP1: psychomotor retardation, epilepsy, and craniofacial dysmorphism (OMIM:614501)
- IFT80: asphyxiating thoracic dystrophy 2 (OMIM:611263)
- POMT2: muscular dystrophy-dystroglycanopathy (congenital with brain and eye anomalies), type A2 (OMIM:613150); muscular dystrophy-dystroglycanopathy (congenital with impaired intellectual development), type B, 2 (OMIM:613156); autosomal recessive limb-girdle muscular dystrophy type 2N (OMIM:613158); 1 more
- ARHGAP19: Charcot-Marie-Tooth disease type 2KK (OMIM:621466)
- CHRM3: prune belly syndrome (OMIM:100100)
- CD4: immunodeficiency 79 (OMIM:619238)
- ZFP36L2: oocyte maturation defect 13 (OMIM:620154)
- ANAPC1: Rothmund-Thomson syndrome type 1 (OMIM:618625)
- FTCD: formiminoglutamic aciduria (OMIM:229100)
- ARHGEF18: retinitis pigmentosa 78 (OMIM:617433)
- ALDH5A1: succinic semialdehyde dehydrogenase deficiency (OMIM:271980)
- TBX1: conotruncal heart malformations (OMIM:217095)
- CHMP1A: pontocerebellar hypoplasia type 8 (OMIM:614961)
- DCLRE1C: severe combined immunodeficiency due to DCLRE1C deficiency (OMIM:602450); Omenn syndrome (OMIM:603554)
- DZIP1: spermatogenic failure 47 (OMIM:619102)
- DDRGK1: spondyloepimetaphyseal dysplasia, Shohat type (OMIM:602557)
- RAG1: severe combined immunodeficiency, autosomal recessive, T cell-negative, B cell-negative, NK cell-positive (OMIM:601457); combined cellular and humoral immune defects with granulomas (OMIM:233650); Alpha/Beta T-Cell Lymphopenia with Gamma/Delta T-Cell Expansion, Severe Cytomegalovirus Infection, and Autoimmunity (OMIM:609889); 1 more
- CFAP410: Retinal Dystrophy with or without Macular Staphyloma (OMIM:617547); axial spondylometaphyseal dysplasia (OMIM:602271)
- LMAN2L: intellectual developmental disorder, autosomal recessive 52 (OMIM:616887)
- INPP5K: muscular dystrophy, congenital, with cataracts and impaired intellectual development (OMIM:617404)
- PRODH2: hydroxyprolinemia (OMIM:237000)
- RGS9: prolonged electroretinal response suppression 1 (OMIM:608415)
- COL11A2: fibrochondrogenesis 2 (OMIM:614524); otospondylomegaepiphyseal dysplasia, autosomal recessive (OMIM:215150); autosomal recessive nonsyndromic hearing loss 53 (OMIM:609706)
- HPSE2: urofacial syndrome type 1 (OMIM:236730)
- ATP8A2: cerebellar ataxia, impaired intellectual development, and dysequilibrium syndrome 4 (OMIM:615268)
- DNASE2: autoinflammatory-pancytopenia syndrome due to DNASE2 deficiency (OMIM:619858)
- RAB28: cone-rod dystrophy 18 (OMIM:615374)
- TCF3: agammaglobulinemia 8b, autosomal recessive (OMIM:619824)
- HPS1: Hermansky-Pudlak syndrome 1 (OMIM:203300)
- SLC35A3 (solute carrier family 35 member A3): autism spectrum disorder - epilepsy - arthrogryposis syndrome (OMIM:615553)
- TOMM7: Garg-Mishra progeroid syndrome (OMIM:620601)
- GM2A: Tay-Sachs disease AB variant (OMIM:272750)
- EXOC3L2 (exocyst complex component 3 like 2): brain malformation renal syndrome (OMIM:620943)
- CEACAM16: hearing loss, autosomal recessive 113 (OMIM:618410)
- NSUN3: combined oxidative phosphorylation deficiency 48 (OMIM:619012, 1/1)
- MMADHC: methylmalonic aciduria and homocystinuria type cblD (OMIM:277410); methylmalonic acidemia cblD type (OMIM:620953); Homocystinuria-megaloblastic anemia cblD type (OMIM:620952)
- HEXB: Sandhoff disease (OMIM:268800)
- MYO9A: myasthenic syndrome, congenital, 24, presynaptic (OMIM:618198)
- KCNJ16: hypokalemic tubulopathy and deafness (OMIM:619406)
- QDPR: dihydropteridine reductase deficiency (OMIM:261630)
- AIPL1: Leber congenital amaurosis 4 (OMIM:604393); retinitis pigmentosa (OMIM:268000)
- SPATA7: Leber congenital amaurosis 3 (OMIM:604232)
- STAG3: spermatogenic failure 61 (OMIM:619672); premature ovarian failure 8 (OMIM:615723)
- WNT1: osteogenesis imperfecta type 15 (OMIM:615220)
- ZSCAN10: otofacial neurodevelopmental syndrome (OMIM:620910)
- SQOR: sulfide quinone oxidoreductase deficiency (OMIM:619221)
- UGT1A1: Crigler-Najjar syndrome type 2 (OMIM:606785); Crigler-Najjar syndrome type 1 (OMIM:218800); Hyperbilirubinemia, Transient Familial Neonatal (OMIM:237900); 1 more
- DHX38: retinitis pigmentosa 84 (OMIM:618220)
- ZNF423: nephronophthisis 14 (OMIM:614844)
- CCBE1: Hennekam lymphangiectasia-lymphedema syndrome 1 (OMIM:235510)
- TUFT1: woolly hair-skin fragility syndrome (OMIM:620415)
- GET4: congenital disorder of glycosylation, type IIy (OMIM:620200)
- DDHD2: hereditary spastic paraplegia 54 (OMIM:615033)
- TBCB (tubulin folding cofactor B): neurodevelopmental disorder with behavioral abnormalities and childhood-onset spastic paraplegia (OMIM:621382)
- ZNF668: neurodevelopmental disorder with poor growth, large ears, and dysmorphic facies (OMIM:620194)
- ERCC3: trichothiodystrophy 2, photosensitive (OMIM:616390); xeroderma pigmentosum group B (OMIM:610651)
- IRF7: immunodeficiency 39 (OMIM:616345)
- AGTPBP1: neurodegeneration, childhood-onset, with cerebellar atrophy (OMIM:618276)
- TCTN3: Joubert syndrome 18 (OMIM:614815); orofaciodigital syndrome IV (OMIM:258860)
- AFG3L2: spastic ataxia 5 (OMIM:614487)
- FKBP10: Bruck syndrome 1 (OMIM:259450); osteogenesis imperfecta type 11 (OMIM:610968)
- GNRH1: hypogonadotropic hypogonadism 7 with or without anosmia (OMIM:146110); hypogonadotropic hypogonadism 12 with or without anosmia (OMIM:614841)
- FOXN1: Nezelof syndrome (OMIM:242700); T-cell immunodeficiency, congenital alopecia, and nail dystrophy (OMIM:601705)
- CYP2U1: hereditary spastic paraplegia 56 (OMIM:615030)
- MFRP: isolated microphthalmia 5 (OMIM:611040); nanophthalmos 2 (OMIM:609549)
- HSPA9: even-plus syndrome (OMIM:616854)
- PGAP3: hyperphosphatasia with impaired intellectual development syndrome 4 (OMIM:615716)
- ENTPD1: hereditary spastic paraplegia 64 (OMIM:615683)
- TNFRSF11A: autosomal recessive osteopetrosis 7 (OMIM:612301)
- NDUFAF1 (NADH:ubiquinone oxidoreductase complex assembly factor 1): mitochondrial complex I deficiency, nuclear type 11 (OMIM:618234)
- AHCY: hypermethioninemia with deficiency of S-adenosylhomocysteine hydrolase (OMIM:613752)
- RBL2 (RB transcriptional corepressor like 2): Brunet-Wagner neurodevelopmental syndrome (OMIM:619690)
- THG1L: spinocerebellar ataxia, autosomal recessive 28 (OMIM:618800)
- MBTPS1: spondyloepiphyseal dysplasia, kondo-fu type (OMIM:618392); cataract, alopecia, oral mucosal disorder, and psoriasis-like syndrome (OMIM:621252)
- SRP54: Shwachman-Diamond syndrome 1 (OMIM:260400)
- L2HGDH: L-2-hydroxyglutaric aciduria (OMIM:236792)
- IGLL1 (immunoglobulin lambda like polypeptide 1): agammaglobulinemia 2, autosomal recessive (OMIM:613500)
- PEX10: peroxisome biogenesis disorder 6A (Zellweger) (OMIM:614870); peroxisome biogenesis disorder 6B (OMIM:614871)
- SUFU: Joubert syndrome 32 (OMIM:617757); medulloblastoma (OMIM:155255)
- IGHM: autosomal recessive agammaglobulinemia 1 (OMIM:601495)
- RBM28: ANE syndrome (OMIM:612079)
- TECR: intellectual developmental disorder, autosomal recessive 14 (OMIM:614020)
- TREM2: polycystic lipomembranous osteodysplasia with sclerosing leukoencephalopathy 1 (OMIM:221770); polycystic lipomembranous osteodysplasia with sclerosing leukoencephalopathy 2 (OMIM:618193); Alzheimer disease 17 (OMIM:615080)
- RECQL: RECON progeroid syndrome (OMIM:620370)
- RSPO1: palmoplantar keratoderma-XX sex reversal-predisposition to squamous cell carcinoma syndrome (OMIM:610644)
- PLA2G7: platelet-activating factor acetylhydrolase deficiency (OMIM:614278)
- TERT: dyskeratosis congenita, autosomal dominant 2 (OMIM:613989)
- SEMA4A: retinitis pigmentosa 35 (OMIM:610282); cone-rod dystrophy 10 (OMIM:610283)
- TMEM53: craniotubular dysplasia, Ikegawa type (OMIM:619727)
- RACGAP1: Anemia, congenital dyserythropoietic, type IIIb, autosomal recessive (OMIM:619789)
- EMC10: neurodevelopmental disorder with dysmorphic facies and variable seizures (OMIM:619264)
- DYNLT2B: short-rib thoracic dysplasia 17 with or without polydactyly (OMIM:617405)
- DDX59: orofaciodigital syndrome V (OMIM:174300)
- CASQ2: catecholaminergic polymorphic ventricular tachycardia 2 (OMIM:611938)
- STIM1: combined immunodeficiency due to STIM1 deficiency (OMIM:612783)
- TRAIP: Seckel syndrome 9 (OMIM:616777)
- RFXAP: MHC class II deficiency 4 (OMIM:620817)
- PTRH2: neurologic, endocrine, and pancreatic disease, multisystem, infantile-onset 1 (OMIM:616263)
- HGSNAT: mucopolysaccharidosis type 3C (OMIM:252930); retinitis pigmentosa 73 (OMIM:616544)
- BBS7: Bardet-Biedl syndrome 7 (OMIM:615984)
- SPINK2: spermatogenic failure 29 (OMIM:618091)
- GLB1: GM1 gangliosidosis type 2 (OMIM:230600); GM1 gangliosidosis type 3 (OMIM:230650); GM1 gangliosidosis type 1 (OMIM:230500); 1 more
- EVC2: Ellis-van Creveld syndrome (OMIM:225500)
- PRPH2: retinitis pigmentosa 7 (OMIM:608133); fundus albipunctatus (OMIM:136880)
- SORD (sorbitol dehydrogenase): neuronopathy, distal hereditary motor, autosomal recessive 8 (OMIM:618912)
- KRT18: cirrhosis, familial (OMIM:215600)
- TG: thyroid dyshormonogenesis 3 (OMIM:274700)
- TBC1D2B: neurodevelopmental disorder with seizures and gingival overgrowth (OMIM:619323)
- BMP2: hemochromatosis type 1 (OMIM:235200)
- ABCG5: sitosterolemia 2 (OMIM:618666)
- ALDH4A1: hyperprolinemia type 2 (OMIM:239510)
- WNT3: tetraamelia syndrome 1 (OMIM:273395)
- PIGA: multiple congenital anomalies-hypotonia-seizures syndrome 2 (OMIM:300868)
- SKOR2: Valence-Farazi cerebellar ataxia syndrome (OMIM:621386)
- MT-TS1: mitochondrial complex IV deficiency, nuclear type 1 (OMIM:220110)
- FGB: congenital afibrinogenemia (OMIM:202400)
- COLEC11 (collectin subfamily member 11): 3MC syndrome 2 (OMIM:265050)
- DRC2: primary ciliary dyskinesia 27 (OMIM:615504)
- TCHH: uncombable hair syndrome 3 (OMIM:617252)
- MRPL39: combined oxidative phosphorylation deficiency 59 (OMIM:620646)
- NDUFA11: mitochondrial complex I deficiency, nuclear type 14 (OMIM:618236)
- MYORG: basal ganglia calcification, idiopathic, 7, autosomal recessive (OMIM:618317)
- KRT5 (keratin 5): epidermolysis bullosa simplex 2d, generalized, intermediate or severe, autosomal recessive (OMIM:619599)
- TIAM1: neurodevelopmental disorder with language delay and seizures (OMIM:619908)
- AMPD1: myopathy due to myoadenylate deaminase deficiency (OMIM:615511)
- CIB1: epidermodysplasia verruciformis, susceptibility to, 3 (OMIM:618267)
- CHST6: macular corneal dystrophy (OMIM:217800)
- ITCH: syndromic multisystem autoimmune disease due to ITCH deficiency (OMIM:613385)
- SLC39A8: SLC39A8-CDG (OMIM:616721)
- ZPR1: growth restriction, hypoplastic kidneys, alopecia, and distinctive facies (OMIM:619321)
- B4GAT1: muscular dystrophy-dystroglycanopathy (congenital with brain and eye anomalies), type A13 (OMIM:615287)
- RMND1: combined oxidative phosphorylation defect type 11 (OMIM:614922)
- TARS1: trichothiodystrophy 7, nonphotosensitive (OMIM:618546)
- TRPV6: hyperparathyroidism, transient neonatal (OMIM:618188)
- FRA10AC1: neurodevelopmental disorder with growth retardation, dysmorphic facies, and corpus callosum abnormalities (OMIM:620113)
- IFNGR2: immunodeficiency 28 (OMIM:614889)
- RNF220: leukodystrophy, hypomyelinating, 23, with ataxia, deafness, liver dysfunction, and dilated cardiomyopathy (OMIM:619688)
- RPL10L: spermatogenic failure 63 (OMIM:619689)
- PKHD1: polycystic kidney disease 4 (OMIM:263200)
- CNGB3: achromatopsia 3 (OMIM:262300)
- GRHL2: nail and teeth abnormalities-marginal palmoplantar keratoderma-oral hyperpigmentation syndrome (OMIM:616029)
- KPNA7: oocyte/zygote/embryo maturation arrest 17 (OMIM:620319)
- COX6A1: Charcot-Marie-Tooth disease recessive intermediate D (OMIM:616039)
- JPH2: cardiomyopathy, dilated, 2E (OMIM:619492)
- TMCO1: craniofacial dysmorphism, skeletal anomalies, and impaired intellectual development 1 (OMIM:213980)
- PGR: Progesterone Resistance (OMIM:264080)
- SLC24A1: congenital stationary night blindness 1D (OMIM:613830)
- ATP6V0A4: renal tubular acidosis, distal, 3, with or without sensorineural hearing loss (OMIM:602722)
- CFAP251 (cilia and flagella associated protein 251): spermatogenic failure 33 (OMIM:618152)
- NDUFA8: mitochondrial complex I deficiency, nuclear type 37 (OMIM:619272)
- MOCS1: sulfite oxidase deficiency due to molybdenum cofactor deficiency type A (OMIM:252150)
- PAICS: PHOSPHORIBOSYLAMINOIMIDAZOLE CARBOXYLASE DEFICIENCY (OMIM:619859)
- CLPP: Perrault syndrome 3 (OMIM:614129)
- CERS3: autosomal recessive congenital ichthyosis 9 (OMIM:615023)
- CTU2: microcephaly, facial dysmorphism, renal agenesis, and ambiguous genitalia syndrome (OMIM:618142)
- LARS2: hydrops-lactic acidosis-sideroblastic anemia-multisystemic failure syndrome (OMIM:617021); Perrault syndrome 4 (OMIM:615300)
- NEFH: amyotrophic lateral sclerosis type 1 (OMIM:105400)
- HSD3B7: congenital bile acid synthesis defect 1 (OMIM:607765)
- KCNJ13: Leber congenital amaurosis 16 (OMIM:614186)
- SLC25A13: neonatal intrahepatic cholestasis due to citrin deficiency (OMIM:605814); citrullinemia, type II, adult-onset (OMIM:603471)
- HGD: alkaptonuria (OMIM:203500)
- ELOVL4: ichthyosis, spastic quadriplegia, and impaired intellectual development (OMIM:614457)
- PIGM: hypercoagulability syndrome due to glycosylphosphatidylinositol deficiency (OMIM:610293)
- UMPS: orotic aciduria (OMIM:258900)
- IFT27: Bardet-Biedl syndrome 19 (OMIM:615996)
- PLOD2: Bruck syndrome 2 (OMIM:609220)
- MATN3: spondyloepimetaphyseal dysplasia, matrilin-3 type (OMIM:608728)
- GIMAP5: portal hypertension, noncirrhotic, 2 (OMIM:619463)
- SIK3 (SIK family kinase 3): spondyloepimetaphyseal dysplasia, Krakow type (OMIM:618162)
- NPC1: Niemann-Pick disease, type C1 (OMIM:257220)
- CD3D: immunodeficiency 19 (OMIM:615617)
- SCARF2: van den Ende-Gupta syndrome (OMIM:600920)
- P3H2: myopia, high, with cataract and vitreoretinal degeneration (OMIM:614292)
- KIFBP: Goldberg-Shprintzen syndrome (OMIM:609460)
- MCCC2: 3-methylcrotonyl-CoA carboxylase 2 deficiency (OMIM:210210)
- DNAAF11: primary ciliary dyskinesia 19 (OMIM:614935)
- PLCB4: auriculocondylar syndrome 2 (OMIM:614669); auriculocondylar syndrome 2B (OMIM:620458)
- NFU1: multiple mitochondrial dysfunctions syndrome 1 (OMIM:605711); hereditary spastic paraplegia 93 (OMIM:620938)
- POP1: anauxetic dysplasia 2 (OMIM:617396)
- FREM2: Fraser syndrome 2 (OMIM:617666); isolated cryptophthalmia (OMIM:123570)
- ELFN1: Dursun-Ozgul neurodevelopmental syndrome (OMIM:621344)
- TAPBP: MHC CLASS I DEFICIENCY 3 (OMIM:620814)
- PUS1: myopathy, lactic acidosis, and sideroblastic anemia 1 (OMIM:600462)
- SHPK: isolated sedoheptulokinase deficiency (OMIM:617213, 2/2)
- EPG5: Vici syndrome (OMIM:242840); neurodevelopmental disorder with parkinsonism or other movement abnormalities (OMIM:621506)
- GAB1: autosomal recessive nonsyndromic hearing loss 26 (OMIM:605428)
- GGPS1: muscular dystrophy, congenital hearing loss, and ovarian insufficiency syndrome (OMIM:619518)
- TBXAS1: ghosal hematodiaphyseal dysplasia (OMIM:231095)
- CPN1: carboxypeptidase N deficiency (OMIM:212070)
- HYDIN: primary ciliary dyskinesia 5 (OMIM:608647)
- FLRT3 (fibronectin leucine rich transmembrane protein 3): hypogonadotropic hypogonadism 7 with or without anosmia (OMIM:146110)
- ERBB3 (erb-b2 receptor tyrosine kinase 3): visceral neuropathy, familial, 1, autosomal recessive (OMIM:243180); lethal congenital contracture syndrome 2 (OMIM:607598)
- PNPLA1: autosomal recessive congenital ichthyosis 10 (OMIM:615024)
- IL2RA: immunodeficiency due to CD25 deficiency (OMIM:606367)
- CYBC1 (cytochrome b-245 chaperone 1): granulomatous disease, chronic, autosomal recessive, 5 (OMIM:618935)
- EGR2: Charcot-Marie-Tooth disease type 3 (OMIM:145900); Charcot-Marie-Tooth disease type 4E (OMIM:605253)
- ENPP1: hypophosphatemic rickets, autosomal recessive, 2 (OMIM:613312); arterial calcification, generalized, of infancy, 1 (OMIM:208000); inherited obesity (OMIM:601665)
- BCAM: (OMIM:247420)
- PMP22: Charcot-Marie-Tooth disease type 3 (OMIM:145900)
- HAVCR2: subcutaneous panniculitis-like T-cell lymphoma (OMIM:618398)
- PIGO: hyperphosphatasia with impaired intellectual development syndrome 2 (OMIM:614749)
- BOLA3: multiple mitochondrial dysfunctions syndrome 2 (OMIM:614299)
- NUP188: sandestig-stefanova syndrome (OMIM:618804)
- AP5Z1: hereditary spastic paraplegia 48 (OMIM:613647)
- NRXN1: Pitt-Hopkins-like syndrome 2 (OMIM:614325)
- NAXE: encephalopathy, progressive, early-onset, with brain edema and/or leukoencephalopathy, 1 (OMIM:617186)
- SERAC1: 3-methylglutaconic aciduria with deafness, encephalopathy, and Leigh-like syndrome (OMIM:614739)
- ITGAV: immune dysregulation, neurodevelopmental defects, and colitis (OMIM:621375)
- FERMT1: Kindler syndrome (OMIM:173650)
- HEPACAM: megalencephalic leukoencephalopathy with subcortical cysts 2A (OMIM:613925); megalencephalic leukoencephalopathy with subcortical cysts 1 (OMIM:604004)
- NFS1 (NFS1 cysteine desulfurase): combined oxidative phosphorylation deficiency 52 (OMIM:619386)
- GBA1: Gaucher disease perinatal lethal (OMIM:608013); Gaucher disease-ophthalmoplegia-cardiovascular calcification syndrome (OMIM:231005); Gaucher disease type III (OMIM:231000); 2 more
- CARS2: combined oxidative phosphorylation defect type 27 (OMIM:616672)
- HPGD: hypertrophic osteoarthropathy, primary, autosomal recessive, 1 (OMIM:259100); isolated congenital digital clubbing (OMIM:119900)
